Auditory Neuropathy
Homo sapiens, PanelApp Australia gene panels (green: diagnostic grade; amber: borderline; red: low evidence)

This panel contains genes for non-syndromic and syndromic auditory neuropathy spectrum disorders. It was developed in consultation with RMH Neurogenetics, and is a consensus panel used by VCGS. The conditions assessed on this panel contain absent or markedly abnormal auditory nerve function measures, such as auditory brainstem response (ABR), and normal measures of sensory hair cell function, such as otoacoustic emissions and cochlear microphonics. For hearing disorders with no or unknown involvement of the auditory nerve, consider using the more comprehensive Deafness_Isolated or Deafness_IsolatedAndComplex panels.

Parent terms: is a Neurology and neurodevelopmental disorders

Genes on the panel (21):
- ABHD12 (abhydrolase domain containing 12, lysophospholipase): amber, (biallelic; Polyneuropathy, hearing loss, ataxia, retinitis pigmentosa, and cataract MIM#612674; Syndromic auditory neuropathy spectrum disorder) PMID:31393079
- AIFM1 (apoptosis inducing factor mitochondria associated 1): green, (x-linked; Deafness, X-linked 5 MIM#300614; non-syndromic auditory neuropathy spectrum disorder) PMID:21176974 PMID:25986071
- DIAPH3 (diaphanous related formin 3): amber, (monoallelic; Auditory neuropathy, autosomal dominant, 1 MIM#609129; non-syndromic auditory neuropathy spectrum disorder) PMID:21176974
- FDXR (ferredoxin reductase): green, (biallelic; Auditory neuropathy and optic atrophy, MIM# 617717) PMID:28965846
- FXN (frataxin): green, (biallelic; Friedreich ataxia MIM#229300) PMID:18515321 PMID:25791504
- GJB1 (gap junction protein beta 1): green, (x-linked; Charcot-Marie-Tooth neuropathy, X-linked dominant, 1 MIM#302800; Syndromic auditory neuropathy spectrum disorder) PMID:21176974
- GJB2 (gap junction protein beta 2): green, (biallelic; Deafness, autosomal recessive 1A MIM#220290; non-syndromic auditory neuropathy spectrum disorder) PMID:21176974
- MPZ (myelin protein zero): red, (monoallelic; Syndromic auditory neuropathy spectrum disorder) PMID:21176974 PMID:12845552
- NDRG1 (N-myc downstream regulated 1): green, (biallelic; Charcot-Marie-Tooth disease, type 4D MIM#601455; Syndromic auditory neuropathy spectrum disorder) PMID:21176974
- NEFL (neurofilament light chain): green, (monoallelic; Syndromic auditory neuropathy spectrum disorder) PMID:21176974
- OPA1 (OPA1 mitochondrial dynamin like GTPase): green, (monoallelic; Syndromic auditory neuropathy spectrum disorder; Optic atrophy plus syndrome, MIM# 125250) PMID:21176974
- OTOF (otoferlin): green, (biallelic; Auditory neuropathy, autosomal recessive, 1 MIM#601071; non-syndromic auditory neuropathy spectrum disorder) PMID:21176974
- PCDH9 (protocadherin 9): red, (unknown; Non-syndromic auditory neuropathy spectrum disorder) PMID:21176974
- PJVK (pejvakin): green, (biallelic; Deafness, autosomal recessive 59 MIM#610220; non-syndromic auditory neuropathy spectrum disorder) PMID:21176974
- PMP22 (peripheral myelin protein 22): green, (monoallelic; Syndromic auditory neuropathy spectrum disorder) PMID:21176974
- SLC52A2 (solute carrier family 52 member 2): green, (biallelic; Brown-Vialetto-Van Laere syndrome 2 MIM#614707; Syndromic auditory neuropathy spectrum disorder) PMID:26918385 PMID:26092362
- SLC52A3 (solute carrier family 52 member 3): green, (biallelic; Brown-Vialetto-Van Laere syndrome 1 MIM#211530; Syndromic auditory neuropathy spectrum disorder) PMID:32128519 PMID:20206331
- SPTBN4 (spectrin beta, non-erythrocytic 4): green, (biallelic; Neurodevelopmental disorder with hypotonia, neuropathy, and deafness, MIM# 617519; Syndromic auditory neuropathy spectrum disorder)
- TIMM8A (translocase of inner mitochondrial membrane 8A): green, (x-linked; Mohr-Tranebjaerg syndrome, MIM# 304700; Syndromic auditory neuropathy spectrum disorder) PMID:21176974
- TMEM126A (transmembrane protein 126A): amber, (biallelic; Optic atrophy 7 MIM#612989; Syndromic auditory neuropathy spectrum disorder) PMID:21176974
- TRPV4 (transient receptor potential cation channel subfamily V member 4): amber, (monoallelic; Auditory neuropathy spectrum disorder; Peripheral neuropathy) PMID:31393079 PMID:24789864
